Organism: Homo sapiens
Source: miEAA, GO Annotations mature

microRNAs (27):
- hsa-miR-106a-5p
- hsa-miR-107
- hsa-miR-125a-5p
- hsa-miR-134-5p
- hsa-miR-140-5p
- hsa-miR-146a-5p
- hsa-miR-147a
- hsa-miR-15a-5p
- hsa-miR-15b-5p
- hsa-miR-16-5p
- hsa-miR-17-5p
- hsa-miR-195-5p
- hsa-miR-199a-3p
- hsa-miR-199b-3p
- hsa-miR-205-5p
- hsa-miR-20a-5p
- hsa-miR-20b-5p
- hsa-miR-302d-3p
- hsa-miR-34a-5p
- hsa-miR-361-5p
- hsa-miR-372-3p
- hsa-miR-373-3p
- hsa-miR-378a-5p
- hsa-miR-504-5p
- hsa-miR-520g-3p
- hsa-miR-520h
- hsa-miR-93-5p

microRNA set: negative regulation of vascular endothelial growth factor production (GO:1904046)
